Organism: Homo sapiens
Source: ChEA3, Enrichr query co-occurrence library
Content: the 300 genes that most often appear with the factor in gene lists submitted for enrichment analysis

Co-occurring genes (294):
ZNF14, ZNF549, ZNF682, XRCC2, HSD17B7P2, DUSP19, ZNF486, BLZF1, BHLHE40, EID2B, FKBP14, USP49, ERAP2, ZNF738, TMEM17, ZNF786, ZNF394, CHRNA5, MAGT1, EGR1, ZNF483, MCMDC2, CREB1, HID1, GJD3,
SEMA3E, XTBD1, LRIG1, DDX51, CCBE1, TXNIP, CEP19, ALPP, EXO5, SHROOM4, ZNF439, ZNF430, LMOD3, ZNF577, IL17RD, ZNF652, ZMAT3, DPYSL2, NCOA3, DTWD2, HYPK, BMS1P1, HNRNPU, OCIAD1, N4BP2,
TCAF1, FMC1, PNPT1, NUBPL, LRRFIP1, IL18, ZNF223, NLRP8, PRKCSH, ABRAXAS1, XPNPEP3, AURKB, COA8, ITM2C, FZD9, CCDC125, DDR2, SSTR2, PRXL2A, INIP, ZNF91, SERPINB8, HOOK2, CTDSP2, KCNH6,
ABCA1, ARL16, METTL21A, BIRC3, SOX4, PDE4C, MCM8, QRFPR, TMT1A, SLC25A51, SLC71A3P, HOOK1, MBD4, AHNAK, HACD4, SERPINE2, PPA2, MIGA1, MBTD1, ZNF493, CMKLR2, GALNT3, DAPP1, SLC16A12, ZNF763,
FKTN, PKN1, AHR, YRDC, TMEM106A, SMIM29, TNFSF15, PXDN, IFITM3, BCL11A, ZNF491, DDIT4, FOS, GNPDA1, ZNF93, TDRD1, TGFBI, GBP2, PCDHB16, TRAF3, CDAN1, SLC2A3, TUBA1A, TP53INP1, LILRB1,
ID3, LRRC37BP1, SLC35E1, VCAN, ZNF626, GABPB1, ENC1, MINDY1, F2R, SMIM14, CHEK2, ZNF440, SULT1A1, CFLAR, MELTF, CELSR1, PLAAT4, PTP4A3, HHAT, ZSCAN18, CGNL1, CDH2, ZNF700, SPTLC1, PLPPR3,
VIM, PHGDH, NAV2, NREP, SYTL2, TDP1, ZNF667, DHX15, TNFRSF21, PCDHB9, ZNF528, TMEM267, CATSPER2, ADM, CSTB, RPL7L1, STRIP2, ZNF43, ZNF844, GDF15, CCND2, PGM2L1, IFI6, EFNA2, CADPS2,
FZR1, ZNF573, POFUT1, ID1, CRCP, TENT5A, PTGR2, ZNF823, THBS1, SPINT2, IFITM2, ARID5B, KLF6, NIBAN1, ADGRG1, SLC38A1, SNAPC1, CYP1B1, MYOF, ZNF85, ZNF135, RGS2, PIGU, GASK1B, CAMK2N1,
MRPS12, CRISPLD2, DLEC1, SLC44A2, LDLR, TSC22D3, BAMBI, COLEC11, HAUS2, TNC, CD24, ID2, FEM1C, ZFP36L2, AKR1C3, ARHGAP42, ZNF253, AFF3, MXD4, ICA1, SORL1, LPP, ZNF83, IGFBP2, PRNP,
FGFR1, PHLDA1, LCOR, CABLES1, HES6, IL10, IGFBP7, KLF2, BASP1, CEBPD, RIPOR2, SLC40A1, CXCL10, SHCBP1, EDN1, ANXA1, FCAR, CXCR4, HECA, S100A4, LEF1, RHBDL2, RBM47, ROCK2, HFE,
MYC, IER3, CEMIP2, ZNF431, ITIH5, UBASH3B, RAB11FIP4, RHOBTB3, BCL6, LITAF, CSF2RA, ZNF737, ZNF320, CLEC2D, CYP21A2, AUTS2, MYH10, RNF125, ZNF594, ZNF433, PAQR8, ACKR3, POLR1G, TPM1, AMOT,
ADAM19, ZNF345, RAP1GAP, DEAF1, ERBB3, RHOB, CKB, PDCD4, RAX2, ZNF608, ZNF674, CCN2, RNF4, PIK3IP1, SNTB1, NCALD, DNAJC28, CD74, PCLAF

Transcription factor: ZNF69 (zinc finger protein 69)
